# BARHL2 (BarH like homeobox 2)

Organism: Homo sapiens
Source: ChEA3 tissue library, lymphatic
Content: genes co-expressed with the factor in samples of this tissue

Co-expressed genes (300):
OR7A10, OR8J3, KRTAP10-7, HSD3BP2, KRTAP10-9, RP11-583F24.5, ATP5PBP4, CTD-2651C21.3, FABP7P2, OR7E33P, OR13C4, OR6C6, OR10G1P, GS1-388B5.5, SLC9B1P3, SLC6A6P1, DRD5P1, OR13C3, OR10J9P, OR7E24, RP11-678G14.5, OR7E97P, RP11-25L5.2, CTD-2144E22.11, OR2T1,
RARRES2P8, GNL2P1, SPDYE13, OR9K1P, AC007322.7, RP11-457D20.1, AC016907.2, MTND6P9, PTCD2P2, RP11-366M4.14, RP4-738P15.4, SNURFL, RPL7P28, USP17L6P, CCDC185, CTAG1B, RP11-775L16.1, CYP11B2, RPL23AP22, DUX4L11, DUX4L14, DUX4L10, DUX4L15, CTD-3222D19.2, ZNF736P10Y,
RP11-57C19.6, CTB-88F18.4, CTD-2110K23.1, CTC-422A18.1, SOCS5P3, TCHHL1, CABP2, CTD-2210A23.1, RP11-324H7.1, RP11-338L22.3, RBMXP2, AC002069.6, RP11-801G16.2, GMFBP1, PSMD10P3, PHB1P20, PCED1CP, GNAI2P1, RP11-30K9.7, CENPIP1, RP11-731C17.1, CTAG1A, TRIM43CP, RP11-350O14.18, REC114,
AC072052.7, DUX4L12, RP11-5A11.2, ACTL7A, PSMA3P1, NACAP7, OR5BH1P, RP11-702C7.1, MTATP6P27, OR5AM1P, RPL7AP15, RP11-232L2.1, RPL23AP28, MTND4P21, DND1, RP11-433O3.1, RP11-317F20.2, ARF4P1, AC066692.3, AC105342.1, WASF1P1, Z95114.7, CDC42P1, NOL8P1, NDUFA5P2,
OR11K1P, ESRRAP1, CTD-2345M20.2, RP11-963H1.1, CDY2A, OR7E55P, TATDN2P3, UBE2V2P1, AC104634.3, MTCO3P20, ACTG1P3, RBMS2P1, RP4-654H19.2, RP11-49P4.7, CTD-2014N11.3, CTB-60B18.23, RP11-553E24.1, RPL35AP32, RP11-96A1.4, ATP5MGP2, RPL29P30, RP11-173A8.2, CHCHD2P8, UBBP5, RP11-350E12.6,
EIF3KP3, RPL21P103, RP11-126D17.1, USP17L7, RP11-330C7.3, OR2L8, RP11-74D7.1, PHB1P15, RP11-744H18.1, ARIH2P1, ZSWIM5P1, AC092642.1, RP11-1072C15.1, UBA52P8, TSPY2, AL133244.1, RPS7P5, AP000925.2, KRT18P61, RP11-69L16.3, OR13C1P, CICP12, RPSAP26, HMGN1P15, BTNL3,
RP11-397E7.1, CTC-232P5.4, COX6CP16, EEF1DP6, RP4-560B9.4, NPM1P19, ARL13A, CH17-124M20.1, RP11-71C5.2, EXOSC3P2, RP11-169L17.5, OR7E21P, CTB-31N19.4, GPR151, TOP3BP1, AC004893.10, LSM3P4, RPS3AP41, NMBR, TPTE2P4, RFESDP1, AC080002.1, RPL31P52, RP11-655M14.4, OR7E37P,
RP1-209B5.2, CTAGE12P, GJD2, CTD-3066C23.1, RP11-477J21.2, RPL23AP91, FLYWCH1P1, TRIM49, RP6-204F4.2, RP13-88F20.1, PA2G4P3, NF1P8, NPFF, TAS2R15P, LHX5, CICP17, RP11-561N12.2, TOPAZ1, DUX4L13, AC073135.3, RP11-532F6.2, RP11-256G5.1, RP11-54I5.1, PSG8, LRTM3,
RP11-163O19.10, HMGB1P41, RPS12P2, SPATA31H1, RP11-352E6.2, RPL9P7, RPL7AP2, AQP2, CTD-2651B20.2, IGLV8OR8-1, CTD-3236F5.1, DGKZP1, SRP72P1, RP11-430C7.2, CTD-2312P21.1, AC006445.6, RP11-193H5.7, USP9YP21, CCDC28A-AS1, C22orf31, RPL7AP57, SLC25A6P2, EIF4A1P11, MTND3P5, CTD-2302E22.1,
RP11-680L20.1, MTND2P26, DUX4, ATP13A5, RP11-1046B16.1, RP11-74C1.2, WBP1LP1, RP11-492I2.1, SMIM23, CRHR1, CYP4F9P, CTD-2124B8.2, AC004158.1, OR4A47, RP11-527L4.9, PHB1P6, KRT18P26, OSTCP8, VN1R108P, DYDC1, CDC37P1, AC007395.4, OR2M2, BANF1P4, RP1-309K20.6,
HSFY1, RP11-460I13.6, CTAGE1, SLC24A5, RNF183, TMEM185AP1, AC007389.2, SENP5, CYLC1, RP11-266L9.4, CH17-39B16.5, OR6C68, RPL7P8, CHCHD4P2, RPS7P12, ZBTB8OSP1, RP11-616K22.1, RP11-804H8.5, LCMT2, DUX4L9, OR8H1, NEK8, DDX18P5, OR6P1, OR4N5,
LRTM1, OR4D2, OR5D13, ZNF688, CTB-75G16.1, OR4B1, RP11-69L16.6, ZNF733P, KRTAP6-1, RP4-675G8.3, SLC23A3, AC090960.1, OOSP2, VN1R4, RP11-831H9.11, RP11-472I20.6, CTD-2576D5.3, OR8J1, OR6Y1, DEFB104A, OR5L2, AKR1C6P, TAS2R16, PPP1R26P4, SPPL2C
